normal RNA level during sporulation
Schizosaccharomyces pombe, PomBase single-locus phenotype annotations

A cell phenotype in which the amount of RNA measured in a cell during sporulation is normal (i.e. indistinguishable from wild type). Total RNA or a specific RNA, such as the mRNA transcribed from a gene of interest, may be affected.

Identifier: FYPO:0004931
Synonyms: normal cellular RNA level during sporulation; normal transcript level during sporulation
Parent terms: is a normal RNA level

Genes whose perturbation gives this phenotype (3):
- ctr4 (Cu(2+) transporter complex subunit Ctr4): ctr4delta (deletion, Enzyme assay data) PMID:28572514
- ctr6 (Cu transporter Ctr6): ctr6delta (deletion, Enzyme assay data) PMID:28572514
- mug28 (RNA-binding protein Mug28, implicated in mRNA processing): mug28delta (deletion, microscopy) PMID:20410137
